Organism: Homo sapiens
Source: CellMarker 2.0
Tissue: Bladder
Condition: Bladder Cancer

Marker genes (2):
- S100A9 (S100 calcium binding protein A9): experiment (PMID 33033240)
- S100A8 (S100 calcium binding protein A8): experiment (PMID 33033240)

Cell type: Monocyte, Bladder, Bladder Cancer
Cell Ontology: CL:0000576
Papers: Single-cell RNA sequencing highlights the role of inflammatory cancer-associated fibroblasts in bladder urothelial carcinoma. Nature communications 2020 (PMID 33033240)
